Organism: Homo sapiens
Source: ChEA3 tissue library, hematopoietic
Content: genes co-expressed with the factor in samples of this tissue

Co-expressed genes (300):
OTC TMEM114 VIPR1 TYRL RP11-185J20.2 RP11-432M8.21 OR5D13 SIGLEC16 FAM8A3P C1QTNF5 RAB24 RPL26P9 ARMH3 RP1-300I2.2 LILRB3 EZH1 ZDHHC7 FAR1P1 ATP6V0C HDAC3 SLC43A2 MTND6P19 RXRA PATL1 ANKFY1
PIGO CDC42EP4 SBSN RP11-113D6.3 SPZ1 ADAP2 ZNF408 CENPP SH3GLB2 TYK2 CEBPB CUL5 SLC22A31 FIGLA LINC03052 RP11-293B7.1 RP11-736G13.2 ELOCP23 SLC25A15P2 RP11-432M8.6 FTH1 STH ALKAL1 GRSF1 CTC-499B15.1
FLACC1 TAS2R1 KRT18P46 PIK3AP1 RP11-10I6.2 METRNL EHBP1L1 RP11-452K12.6 RP4-583P15.15 RP11-432M8.1 CHST2 TMEM184B STMN1P2 DNPEP RPL7AP25 MKNK2 UQCC5 IL4R RP11-119H12.5 ARHGEF10L CENPUP1 COTL1 ANKRD11 MAP2K3 STK11
PGBP HSPE1P1 TMEM63B CCDC71L EGLN1P1 CEBPD AL928654.7 SLC2A6 UBXN6 TMEM259 RARA AC008132.14 RASA3 CD93 PDE4A MAP2K1 RP11-7F17.1 FAM110A ABHD17A CHMP4B RELB RP11-18B16.1 KCNJ2 AC007192.4 VN1R78P
GRINA SLC30A1 MYF6 AC009963.6 POU2F2 YIPF4 ZBTB7B CNNM2 SREBF1 BBC3 PCDHAC1 YPEL4 UBXN11 EFHD2 RP11-790I12.6 LRP10 MT-ND6 UNC93B1 LILRB2 EHD1 KLF2 RP11-293F5.8 ZNF653 TYMP GABARAPL1
ZNF703 PPP1R12C SCYL1 RAB3IL1 AP2A1 DNAJB2 UBAP1 MRTFA IQSEC1 ALKBH7 PPP1R9B SLC15A3 TNFRSF1B FZR1 SLC36A1 ZNF777 SLC12A9 ANP32B MPEG1 REXO1 RP11-360O19.5 SLC6A9 TAF10 CDKN2D FAM229A
CBX3P8 SLC25A25 NATD1 LCMT2 MTCH1 WNK1 DMTN KLHDC8A RP11-575C1.1 OGFR USF1 NUCB1 KLF1 OR8B7P CTB-50E14.5 WDR81 TOP1 CMIP RP11-498M14.2 JAZF1 DNAJC5 SLC6A8 SPI1 SLC2A1 FURIN
OSBP2 ATF4 CDC34 LAMP1 PLEKHM2 SINHCAFP3 SIK3 RP11-468E2.2 YBX1 SRF TUBB2A MAFB RAB35 AMDHD2 FMO4 MARK2 INO80B-WBP1 SULT1C3 SH2B2 OR4A2P DYNLL2 PNPLA6 CH17-8C20.5 GSK3A RNASET2
RAC1 PDAP1 FOXO4 ACHE SHISA4 MAP7D1 PLEC SBNO2 CENPB GNB2 ZFAND5 WDR26 MT-ND3 PPP3R1 NCOR2 AP3D1 TECPR1 EIF2AK1 NADK OSBPL11 OMP RBM38 AP1S2 SECTM1 PRKACA
IDUA C10orf67 TET3 MXD3 MGAT4B PPDPF ULK1 PLXNB2 MAGOH MTCO3P39 EPB41 FMNL1 ITGAL PLPPR2 RNF166 IFITM10 ARHGAP23 PHF2 IRAK1 SLC4A1 ARHGAP9 RNASEK-C17orf49 PI4K2A PRRG3 ZNF800
SNX18 SGTB CTSS RP11-268P4.2 MPC1L S100A6 CFAP184 KLF16 IER5 A4GALT PPP2R5B GLRX5 FHDC1 ESRRA PGAP6 LMNA MTRNR2L1 MAP2K7 MTATP6P1 NACC1 CSNK1D PDE6C TFE3 RP11-515C16.7 HOOK3
TNS1 CYTH1 RPL17-C18orf32 TNIP2 DEFB123 RELT PHLDA2 NXPH1 TFDP1 CBARP PTPRJ RPL36A-HNRNPH2 AC000111.4 PPTC7 HNRNPA1P37 FKBP8 NDOR1 FAM89B GMIP ARL8A HDGF EPB41L3 PNPLA2 CD300E NBPF9

Transcription factor: ZBTB7A (zinc finger and BTB domain containing 7A)
